Organism: Homo sapiens
Source: Enrichr library Rummagene signatures
Set type: gene sets mined from supplementary tables of open-access papers
Resource: https://rummagene.com/

Labelled down (56):
OTULINL GP1BB RPL36A NFKB1 ZBTB45 AMFR PANX1 GZF1 CDKN2C ZIC2 EIF3B ZNF638 VMP1 ARL4A CENPN OXGR1 KLHL41 CLP1 GALNT9 ZNF239 DNAJC28 LIG4 CPNE1 MIOS POC1B-GALNT4
MYG1 LSM10 TSC22D1 KCNJ8 EGLN2 SLC61A1 ZFHX3 RNF145 MOCS3 ARSG GALNT4 SLC35B2 APOE MAML3 TMEM11 FASTKD1 SYNC RPL36AL JMJD4 RDH10 PORCN NR2F2 ACAT2 ERICH5 SLC10A3
PIGB ASTE1 MFAP3 ISG20L2 PLSCR3 WRN

Set: PMC8346571-41467 2021 25105 MOESM7 ESM.xlsx-m6A down-Unnamed 3
Study: PMC8346571
